Disease: Hemangioma, Cavernous
Species: Homo sapiens
Database: DisGeNET, all sources
UMLS: C0018920
Class: Neoplastic Process

Score 0.1 to 0.3 (31):
- KRIT1 (KRIT1 ankyrin repeat containing)
- PDCD10 (programmed cell death 10)
- CCM2 (CCM2 scaffold protein)
- ACVRL1 (activin A receptor like type 1)
- AKT1 (AKT serine/threonine kinase 1)
- BIN1 (bridging integrator 1)
- BRAF (B-Raf proto-oncogene, serine/threonine kinase)
- DNM2 (dynamin 2)
- ENG (endoglin)
- GDF2 (growth differentiation factor 2)
- HOXD13 (homeobox D13)
- HRAS (HRas proto-oncogene, GTPase)
- KRAS (KRas proto-oncogene, GTPase)
- SMAD4 (SMAD family member 4)
- MTM1 (myotubularin 1)
- MYF6 (myogenic factor 6)
- NOTCH1 (notch receptor 1)
- NRAS (NRAS proto-oncogene, GTPase)
- PIK3CA (phosphatidylinositol-4,5-bisphosphate 3-kinase catalytic subunit alpha)
- MAP2K1 (mitogen-activated protein kinase kinase 1)
- MAP2K2 (mitogen-activated protein kinase kinase 2)
- PTEN (phosphatase and tensin homolog)
- RYR1 (ryanodine receptor 1)
- SDHB (succinate dehydrogenase complex iron sulfur subunit B)
- SDHC (succinate dehydrogenase complex subunit C)
- SDHD (succinate dehydrogenase complex subunit D)
- TEK (TEK receptor tyrosine kinase)
- SEC23B (SEC23 homolog B, COPII component)
- MTMR14 (myotubularin related protein 14)
- GNPTAB (N-acetylglucosamine-1-phosphate transferase subunits alpha and beta)
- KLLN (killin, p53 regulated DNA replication inhibitor)

Score below 0.1, mostly text-mined (5):
BCL2, BTK, POU3F3, TP53, ROCK2
